acetamide
Homo sapiens, DSigDB

Evidence: PubChem bioassay activity

Targets (1):
- EHMT2 (euchromatic histone lysine methyltransferase 2): Potency 0.7943 uM
